Organism: Homo sapiens
Source: Harmonizome dataset GWASdb SNP-Phenotype Associations
Set type: phenotype
Association: gene-phenotype associations by manual GWAS curation
Measurement: genetic association by data aggregation from genome-wide association and other genetic association studies

Genes (70):
HLA-DQA1, PLA2R1, PSMB8, MAP3K15, SFI1, CFH, MYH9, HORMAD2, RNF185, LIMK2, PDE3A, ENOX1, LARGE1, CHN2, SASH1, GRIK2, CARS1, SORBS1, ELMO1, UNC5C, TSBP1, LOC100294145, TBC1D14, SMYD3, ABCC4,
PDE5A, PRRC2A, RETREG1, KCNN2, MARCHF11, NCALD, ISM1, IL12RB1, DNAH11, NTN1, FGF12, OR2L13, MAP3K5, MYO5B, TMEM63C, NRXN1, LOC645513, RNF17, ZNF202, GAP43, LOC284661, KCNMA1, NRXN3, NEGR1, FABP2,
PEX7, CERS6, MAPRE2, PKD1L2, MS4A4A, SEMA3A, KRT2, DPP10, MMS22L, FARP2, SV2C, YPEL1, THBS4, BMPR1B, ITGA1, VWF, COL4A1, COL5A1, GRHL2, BMP5

Gene set: nephropathy
A disease affecting the kidneys (Experimental Factor Ontology, EFO_0003086)
Link: http://jjwanglab.org/gwasdb/gwasdb2/gwasdb2/go_trait/HP:0000112
